hypertrophy of breast
Homo sapiens, Harmonizome dataset DISEASES Text-mining Gene-Disease Association Evidence Scores

Set type: disease
Association: gene-disease associations from automated text-mining of biomedical literature
Measurement: association by text-mining

Genes (96):
AR, GNRH1, SHBG, PRL, KLK3, SRY, CYP19A1, ESR1, DMXL2, AASS, HSD17B1P1, CGNL1, PHF6, TMOD3, PGR, HSD17B3, NR3C2, POMC, TRH, BRCA2, SRD5A2, BRCA1, ACSM1, HSD3B1, PIP,
AFP, ACE, SULT2A1, MAPK6, GML, NMRK2, APOD, TLN2, ACP3, ZFY, SEM1, ERBB2, SPAG11A, IGF1, SRA1, CIZ1, GLDN, SPATA7, SPAG11B, NOTCH1, INHA, STK11, ERH, HRH2, CSN2,
AMH, UBC, RPS27A, CSH2, GH1, HOXD10, CD34, RHCG, MIR197, CLEC2A, UBB, NF1, CYP21A2, TAC3, KRT14, AVP, MLLT1, HMGA2, SRD5A1, P4HTM, BSN, ZFX, CALB2, HDAC8, MLANA,
TACR3, MRTFA, CSH1, TRPS1, POLK, RAD51C, DCLRE1C, PROKR2, CYP2B6, SIX2, MIR183, WNT10B, APPL1, CYS1, REN, ESR2, TP53, PGC, F2, HNRNPK, PROP1
